Gene set: NCIH1581_LUNG
Species: Homo sapiens
Database: Harmonizome dataset CCLE Cell Line Proteomics
Description: Large Cell Lung Carcinoma cell line (Cancer Cell Line Encyclopedia)
Link: https://depmap.org/portal/cell_line/NCIH1581_LUNG
Set type: cell line
Association: gene-cell line associations by differential expression of genes across cell lines
Measurement: protein expression by mass spectrometry

Genes (315):
TRMT112, EGFL7, DST, TNKS, C7orf25, KANK2, ZNF177, NTMT1, PCDH1, BCL11A, RAC2, ATF3, OCIAD2, KLHL11, NUP37, HLA-C, TSEN54, ESPL1, PITX3, AGFG2, TXNDC9, OPHN1, RIN2, SEPSECS, STOM,
CCDC32, CARMIL2, SLC5A6, POLR2L, FABP3, SLC25A44, NUBP2, HNF1A, ZBTB40, SDHC, ETHE1, CEP72, SYNPO, AFP, DNAJC6, ATPAF2, PI4KA, KLF13, GSDME, PUSL1, H2BC14, ISG20, CSTF3, IFI16, HLA-E,
NFKB2, VAT1L, TWF2, NOL4L, P3H2, GRAMD4, SESN2, CAVIN2, PUS7, ETV3, SEPTIN9, DMAC2, CPLX2, MRPL20, LRRC8A, GSR, CS, ZNF777, ETF1, PTGFRN, ATE1, EDEM3, MRPL13, DDX24, HMGXB4,
RARS1, PKN2, MYLK, UBE2R2, MTX3, KANK1, NME1, SPRED1, PHF14, TRIM16, CEPT1, BRMS1, SRP68, DMXL2, HDAC8, CEP63, BDH1, NCR3LG1, ETFA, ZEB2, SH3RF1, CHD3, PAICS, ANXA2, MRPL34,
CNOT6L, HMGN5, UPF1, PRKD3, DHX30, IDH3B, GGNBP2, TNS3, MYEF2, NCOA4, KLHL12, KCNN4, APOBEC3F, BMP1, HARS1, GSDMD, CPQ, MAPK7, DCUN1D3, TENT2, PPP2R2A, SEMA7A, CRYBG3, ATG4C, GPANK1,
NGRN, ST3GAL4, C1R, MIER2, TTC28, SGTB, KCTD5, PSAP, PSMB8, DHRS1, IGKC, GMFG, LSM14B, HLA-B, ZBTB17, RB1CC1, TRAF7, CPLX1, GALNT2, DDX46, ZNF652, LIMK2, DNAJB4, TAGLN, RPL23A,
PAX6, ZNF428, POLR1E, IGF1R, MTIF2, TMEM141, ANKK1, SIK2, NFATC3, SNX17, SERPINB1, ZFYVE26, IRAK1, CCN3, AASDHPPT, DUSP12, OXSM, MAPRE1, RETREG2, DHX36, DUT, LEF1, MCM3AP, CRYAB, PBX1,
DNAJC3, DHX38, OASL, SQOR, COX7A2, REPS1, A1CF, MTCL1, SLC6A8, AREG, MAP2K3, UTP25, INTS14, RSPRY1, HCFC1, CWC15, FER1L4, SNAP25, NDUFB7, NME7, USP1, NAT10, INPP5D, BEND5, SH2B1,
B2M, ZMYND8, SMARCA2, DBR1, DLG3, HIP1, HSDL2, TYK2, AP2A1, EXO1, PALLD, GNG12, IGFBP3, KRT16, LMNA, FAM76A, LMAN1, DNAJC8, OTULINL, DTNB, ARL6IP5, SLC37A4, PLA2G15, STXBP6, ATAD5,
MTDH, MTHFD2L, MBD3, RBPJ, SATB1, CLOCK, MFSD11, PEX6, RILPL2, CCAR1, CDC42BPG, NUP35, DNAJC15, IKZF4, HM13, OTUD3, GNAS, MAP3K2, TCF20, NDUFS4, RAB4A, ECH1, B4GALT1, PPFIBP1, CCM2,
SEC24D, BOD1L1, MAGEA10, LOX, BRIX1, CCND1, CCL14, PHF10, IRF6, CD58, YBX2, COQ6, PLXNA1, CSN1S1, RPL8, PALS1, SLC6A15, OXNAD1, DIPK2A, SMG9, N4BP2L2, TLE5, GCHFR, NUP107, CLEC11A,
VAPB, FGGY, ALDH3A2, PDE4DIP, FBL, TES, ANKLE2, WDR83, OGFOD3, CLIP1, HEXIM2, NT5C3A, CTSL, NECTIN1, DHX35, VPS37A, CLIP2, SOAT1, CDH17, NVL, DNAJC5, CD9, SLC41A3, ATG12, CENPB,
TIMM44, BMS1, SCCPDH, MEGF8, CCDC28A, GPR108, LARP4B, PRKCSH, SAV1, FARP2, FOXP1, RPP30, KIAA1191, NOP10, ATXN7L1
